microRNA set: GCGAGGU
Species: Sus scrofa
Database: miEAA, miRBase Seed family mature

microRNAs (1):
ssc-miR-381-5p
